E2F3 (E2F transcription factor 3)
Homo sapiens, ChEA3 tissue library, pancreas

Content: genes co-expressed with the factor in samples of this tissue

Co-expressed genes (300):
TOPBP1 EZH2 TMPO FIGNL1 NCAPG2 MCM3 CKAP2 RYK MSH2 CCNE1 CIP2A HASPIN BUB1B MELK SPDL1 HNRNPAB DNA2 CKAP5 CENPO STIL PAK2 SPAG5 CBX3 ARHGAP11A RACGAP1
CDC7 PLK4 TPX2 KIF4A BUB1 SAE1 ZWILCH CDK2 NEMP1 RPA1 GINS1 KIF11 ALYREF AMMECR1L KIF23 ORC1 AURKA DSCC1 CNOT6 PRC1 DDIAS CDCA5 TYMS NSUN2 HJURP
ZBTB2 NCAPH RAD54L CKAP2L NCAPG DLGAP5 MCM10 USP39 BLM NEDD1 CENPI FANCI CENPH KIF18A CBX1 BIRC5 LIN9 ECT2 DNAJC9 SEPTIN10 CDCA8 QKI NOLC1 DEPDC1 UNG
KIF14 ATIC ZW10 PRIM2 MGME1 MCM6 DLAT RFWD3 ARHGAP19 CTPS1 CSTF2 DBF4 DTL CDC25A CEP55 MYBL1 SLC35F2 CCT6A HNRNPF ZNF887P KPNB1 DIAPH3 RAD54B ANLN MTA2
DHX33 WDHD1 CCNA2 SHCBP1 ATP11C E2F8 GTF2E1 KMT5A DSN1 BZW2 LMNB1 TRIP13 KIF24 SMS KIF2C IDE FBXO5 KIFC1 RAD18 C18orf54 RPAP3 NDC1 POGLUT3 PALB2 DCLRE1B
SRSF2 EIF3B KPNA2 KNL1 RRM2 ULBP3 TIMELESS ERCC6L SRSF1 PARPBP NUSAP1 HSF2BP CENPA ZWINT KIF20A TSR1 MCM4 RUMY1 RFX5 PFN1 UBE2G1 TWNK TTK STOX1 RCC2
KCTD5 CDK1 RRP1B SRPK1 UHRF1 RP11-686D22.3 EXO1 GAS2L3 ALKBH8 NUP153 CDCA7L NUCLEOLIN RFC4 SUPT16H CDCA7 TFAM ADORA2B CBL PAICS GMPS PSRC1 TCFL5 HNRNPA2B1 E2F7 IMMT
AC243687.1 CCT5 USP10 RUMY4 USP28 ZNF878 ZBTB9 PPP2R5D LYPLA1 CIT SSRP1 WWC2 KNSTRN FEN1 POLQ G2E3 GSPT1 KIF15 HSPA8 KLHL5 SGO2 LMNB2 MERTK SMC4 MRGBP
CORO1C CGAS PRMT3 CFL1 GTPBP4 VIM DEK BRIP1 BCL2L12 HNRNPA3 C4orf46 CCNJL MOB1A PHF13 NUDCD1 LBR BNIP3P11 ABCF2 NAA50 PGBD1 MCTS2 NUP107 ANP32E EIF4G1 SET
DHFR PCNA SNX18P7 NDC80 LYAR POFUT1 SLC35G1 B3GLCT CABLES2 BUB3 HEATR1 MCM2 RUMY2 ZNF367 KPNA4 GEMIN4 CCNB1 CUL1 NONO CHEK1 EIF2S3 ATAD2 PCYT1A TDP1 DKC1
SYNCRIP RRS1 TMEM123 TNPO3 DESI2 MCMBP XRCC5 CCDC134 HSP90AB1 CABYR TUBB ADSS2 HOXB7 YWHAZ RAD51 CDC23 POLE3 STK26 ATF5 NAP1L4 PABIR2 DNAJC11 CDC20 UTP14A TRIM5
ACOT7 U2AF2 SATB2 HNRNPU NCAPD3 NCBP2 RP11-564D11.3 PPM1G PAXIP1 ADO TOP2A SH2D5 EFTUD2 ZNF239 SUV39H2 EME1 C9orf40 EPOP LRPPRC IGF2BP2 PLK1 CDCA2 VPS26A PARP1 BORA
